Organism: Drosophila melanogaster
Source: FlyEnrichr library GO Biological Process GeneRIF
Set type: genes linked to the term through PubMed papers that mention both

Genes (22):
- heph (hephaestus)
- Trl (Trithorax-like)
- Fas2 (Fasciclin 2)
- Idgf2 (Imaginal disc growth factor 2)
- Dll (Distal-less)
- br (broad)
- EcR (Ecdysone receptor)
- dve (defective proventriculus)
- rho (rhomboid)
- 192347
- btd (buttonhead)
- Mmp1 (Matrix metalloproteinase 1)
- shi (shibire)
- Idgf4 (Imaginal disc growth factor 4)
- Idgf1 (Imaginal disc growth factor 1)
- Ubx (Ultrabithorax)
- mirr (mirror)
- Sp1 (Sp1)
- hth (homothorax)
- Idgf6 (Imaginal disc growth factor 6)
- cic (capicua)
- brk (brinker)

Gene set: dorsal appendage formation (GO:0046843)
